Organism: Homo sapiens
Source: ChEA3 tissue library, lung
Content: genes co-expressed with the factor in samples of this tissue

Co-expressed genes (300):
PGBD4, TRIM72, ZNF333, CNR2, SUZ12P1, ZNF527, ZNF268, ANKS1B, GPLD1, DPP6, FBXO48, KCNMB1, PTGIR, TRIM41, KCNJ3, RHD, SULT1A1, CRPPA, LRRC37A, PCSK6, ZNF546, LLNLF-187D8.1, USP49, COL19A1, RP11-473P24.2,
AP1M1, ERCC4, HMGN1P14, ZNF578, HAUS5, PDE11A, ZNF891, KLLN, RP11-113I24.1, EFR3B, TIMM50, DR1, ZSWIM1, BCDIN3D, ZDHHC15, MTHFD2P1, MOGAT3, TNFRSF13C, PRLHR, TUBGCP4, RP5-994D16.11, ZNF570, CPEB1, MARVELD3, AC000367.1,
HOMER2, ZNF483, NPFFR1, SCUBE1, ACVR2A, GPATCH2, TCEANC2, LGI1, STXBP4, RRN3P3, U2AF1L4, TTC7B, SERAC1, RP11-43P5.1, RP11-354K4.1, MYOG, GRM3, GPR85, ACVR2B, SEPTIN14, RSRC1, SLITRK5, CTD-2369P2.10, PCDHB1, SLC4A1,
SLC25A45, GPALPP1, FAM234B, FGF18, DNASE1, ICA1L, SLC36A2, SYT14, DCUN1D3, FGF8, XKR4, KIAA1210, AC073055.2, RP11-111M22.2, EFCAB11, NR6A1, OSBPL6, ZNF557, CELF4, FAM110B, STK31, GRIN2B, CACNG2, ZNF100, GRIN2A,
ZNF383, CACNA1E, NKAP, ZNF70, RP11-484L7.1, RP11-93O17.2, THRB, SPATA17, AMER3, ZNF320, CADPS, A1BG, ZNF200, ZNF26, INTS6, PDGFA, RP11-381O7.3, CNKSR2, PAX5, ZNF969P, CDKL1, ARID3A, DAAM1, FBXL17, TIAL1,
GPR35, CEP41, PDZD7, SLC26A4, KLHL30, SPMIP5, PPIL6, CDH8, ABRAXAS1, MEIOC, TIPE1, ZNF506, KSR2, PAK3, ALG14, CAMK2B, ANKS4B, CRX, NOX5, DMAC2L, CNGB1, SLC30A7, RP11-503N18.5, ENPP1, RNASE10,
C3orf70, ZYG11A, EMX2, MYH7B, ZNF284, RPGRIP1, RAD51C, PIAS2, TPTEP1, ACSF3, KXD1, CYCSP35, HNRNPA1P40, PCDH9, SLC60A2P1, SCLY, ANKRD18DP, SRGAP2B, SV2C, ZNF419, WNT3, RP11-17M15.2, C10orf67, MDGA2, LANCL3,
RP1-274L7.4, EML6, RNF150, TTC39C, BAG4, DNAL1, LRRC7, KIF6, SRCIN1, DPF3, SLC2A4, TRIM45, CHST5, TRPM4, FEM1A, PPARA, CPN2, RBM22P2, TCEANC, ZNF66, ZNF652, ZNF19, OR7D2, ZNF556, LINC00680,
TBC1D3B, SLC25A48, CCNC, ATP1B2, CFAP107, SLC24A4, MIA2, SENP2, MEMO1, HNRNPA1P54, KRTAP5-11, OPRD1, PCNX2, LRTM3, NANOG, MRPS17P1, RPGRIP1L, DAW1, TOX4, GTF2IP13, RNASEH2B, NEUROD1, NMD3, CHST6, CFAP92,
FAM90A2P, DMC1, ZNF280B, SRGAP1, FAR2P1, ASAP1, DRC8, PRKN, KIN, AC008132.13, RGSL1, MS4A4E, CSMD1, MIR1915HG, ABHD12B, ATP6V0A2, AHDC1, COMMD4, ACYP2, RP11-726G1.1, FADS3, ZNF321P, RBFOX3, CICP27, FAM153B,
SLC16A10, GPR137C, BTBD9, ZNHIT1, PPM1N, GPR83, ZNF414, RGS9, RP11-451G4.2, SETMAR, ADNP, DLGAP2, OR7E94P, ABCC13, ZNF426, FMR1, ZNF793, RPL3L, ABC7-42418200C9.1, HRG, RAB30, MYOM3, AC083899.1, CCDC148, TPH2,
MIGA1, SMG1P7, POLR1HASP, ANKLE1, PLD5, SHOX, SLX4, RP11-334E6.2, TAF8, HSP90AB7P, SDC3, BAP1, PSPN, ADH6, MMS22L, FPGT-TNNI3K, TAT, SFXN5, USF1, PCDHGA10, RP11-307A17.2, DDX25, H2BC26, METTL16, WHAMMP3

Transcription factor: ZNF778 (zinc finger protein 778)
